GO term: presynaptic active zone cytoplasmic component
Species: Gallus gallus
Database: Gene Ontology annotations
Description: A specialized region below the presynaptic membrane, characterized by electron-dense material, a specialized cytoskeletal matrix and accumulated (associated) synaptic vesicles.
Identifier: GO:0098831
Synonyms: cortex of presynaptic active zone; presynaptic zone cortex
Parent terms: is a cell cortex region; part of presynaptic active zone
Child terms with annotated genes: cytoskeleton of presynaptic active zone (2)
Aspect: cellular component
Evidence codes: IBA biological aspect of ancestor; IEA electronic annotation

Genes annotated directly: is active in, IEA (4):
CTBP1 CTBP2 CTNNB1 OSBPL2

Genes annotated directly: is active in, IBA (7):
- ERC1 (ELKS/RAB6-interacting/CAST family member 1)
- ERC2 (ELKS/RAB6-interacting/CAST family member 2)
- RIMBP2 (RIMS binding protein 2)
- RIMS1 (regulating synaptic membrane exocytosis 1)
- RIMS2 (regulating synaptic membrane exocytosis 2)
- RIMS3 (regulating synaptic membrane exocytosis 3)
- RIMS4 (regulating synaptic membrane exocytosis 4)

Further genes annotated to more specific terms (2):
PCLO, BSN
